Organism: Mus musculus
Source: Mouse Genome Informatics, Mammalian Phenotype annotations of single-gene genotypes

Genes whose perturbation gives this phenotype (4):
- urehr1: urehr1/urehr1 PMID:17264314
- Gadd45a (growth arrest and DNA-damage-inducible 45 alpha): Gadd45a<tm1Ajf>/Gadd45a<tm1Ajf> PMID:11970874
- Lyn (Lyn proto-oncogene, Src family tyrosine kinase): Lyn<tm1Sor>/Lyn<tm1Sor> PMID:19150426; Lyn<weeb>/Lyn<weeb> PMID:19150426
- Cfh (complement component factor h): Cfh<tm1Mbo>/Cfh<tm1Mbo> PMID:12091909

Phenotype: mesangial cell interposition
spreading of mesangial cells into the contiguous space between the adjacent glomerular endothelial cells and the glomerular basement membrane (GBM)
Identifier: MP:0011512
Parent terms: is a abnormal mesangial cell morphology
